negative regulation of protein acetylation
Homo sapiens, Gene Ontology annotations

Any process that stops, prevents or reduces the frequency, rate or extent of protein acetylation.

Identifier: GO:1901984
Synonyms: down regulation of protein acetylation; down regulation of protein amino acid acetylation; down-regulation of protein acetylation; down-regulation of protein amino acid acetylation; downregulation of protein acetylation; downregulation of protein amino acid acetylation
Parent terms: is a negative regulation of protein modification process; is a regulation of protein acetylation
Regulates: negatively regulates protein acetylation
Child terms with annotated genes: negative regulation of peptidyl-lysine acetylation (2)
Aspect: biological process
Evidence codes: IDA direct assay; IMP mutant phenotype

Genes annotated directly (2):
- MAGEA2 (MAGE family member A2): involved in, IDA PMID:22117195
- SIRT1 (sirtuin 1): involved in, IMP PMID:17916362

Further genes annotated to more specific terms (1):
- KLF15 (KLF transcription factor 15)
